# ZNF225 (zinc finger protein 225)

Organism: Homo sapiens
Source: ChEA3 tissue library, liver
Content: genes co-expressed with the factor in samples of this tissue

Co-expressed genes (300):
ZNF234, ZNF555, ZNF235, ZNF227, ZNF548, RPS6KB1, ZNF441, BRWD1, CCDC66, ATAD2B, TOGARAM1, ZNF667, ZNF549, QRSL1P3, ZNF224, ZNF571, SENP6, CLASP2, NPAT, ZNF45, SHPRH, G2E3, SF3B1, RALGAPA1, NPIPB9,
ZSCAN12, ZNF233, CBX5P1, ZNF708, ZNF510, HECTD1, TYW5, ZNF484, ZNF85, ATM, VPS13A, OMG, EDRF1, NKTR, NPAP1, CEP97, NPHP3, KRABD5, RBAK, RAPGEF6, SETD2, KLHL28, RBM12B, DDHD1, ERCC6L2,
TOPORS, CTD-2554C21.2, NSUN3, TTC21B, ZNF782, RP11-226E21.4, EMSY, ZNF621, PPP4R3A, ZNF493, ZNF226, KDM4C, MED13, NPM1P29, SP4, ZNF644, ZNF222, ZNF197, ASB14, ZNF568, PIKFYVE, MORC3, MCPH1, GGNBP1, NCBP3,
RGPD8, PRPF39, RP11-47I22.4, ZNF639, RPS16P5, ZNF519, CHD9, KRIT1, DIS3, TTC17, VIRMA, RP11-484L7.2, PBRM1, VPS13B, SMC5, SNX13, RICTOR, ZBTB11, ZNF829, ZNF200, BTAF1, ZNF12, PHF3, ZNF230, PCF11,
NEK1, NAA16, SMARCE1P1, USP33, RP11-526A4.1, XRN1, ZNF529, NAA25, FSBP, POFUT3, ZNF626, S100PBP, RALGAPA1P1, MTERF1, ZNF850, SETX, AL023806.1, DMXL1, CCDC144BP, TBC1D23, PDZD9, ZNF585A, RP11-536C10.3, TAS2R30, SP3,
AP5M1, UBN2, ZNF551, PDS5B, SREK1, MYSM1, KIAA0586, ZNF675, STAG1, ZNF79, RPS3P2, ZNF573, TBC1D32, GVQW1, MLANA, ZNF772, ZNF451, CDC14A, AGO3, APC, KIAA0825, SEPTIN7P1, SENP7, PIK3C3, HMGN1P8,
NIPBL, DNAJB14, ZNF583, RP1-76C18.1, MED17, PCNX4, ZNF254, RP11-188C12.2, DMTF1, PRDM5, AC008565.1, BIRC6, RP11-64D22.1, DNAJC27, CAPN7, GDAP2, ZNF470, RP11-453N18.1, PTAR1, AFG2A, RP11-665C16.1, MTF2, LNPEP, RP5-1021I20.4, PHC3,
RAD51B, RBM26, TEX10, HMGB1P14, ZNF253, IMPG2, APOL4, ZNF440, PTBP2, GK5, REV3L, WAPL, RP11-9J18.1, DDX6, RP11-329J18.4, FANCM, LINS1, RAD17P2, KIAA1143, ZRANB2, HP1BP3, MED23, MBD5, WFDC11, ZNF471,
ZDHHC21, ZNF141, RP11-203I2.2, ZNF805, PPP6R3, PUS7L, TRPM7, BCLAF3, TIGD1, TNKS2, ZNF382, SMU1, INO80D, RAD17, RP11-767N6.2, INTS2, ZNF175, ZZZ3, SPINK9, USP45, STRN, ZNF326, FAM228B, NCOA1, EXOC5,
TBCK, ZSCAN30, UHRF2, REDIC1, PPIP5K2, ZNF420, ZNF445, LYST, UBE4A, RPS4XP14, FNIP1, RNF169, CENPC, CDK13, RIF1, ZNF624, ZNF160, ATG14, CCDC144A, ZNF17, ZNF180, LCA5L, RP11-330C7.3, NR2C2, ZFP28,
ARHGAP5, DZIP3, PRDM10, SRMP2, DENND6A, ZNF776, BAZ2B, LRIG2, AKAP6, POU5F2, HSPE1P19, SMG1P5, ACTR8, SMARCAD1, TMEM182, ZBTB1, ZNF658, SMCHD1, ZNF426, ZGRF1, USP25, BAZ1A, TMEM14EP, ZNF8, BRAF,
RBM39, WRN, HYCC2, ZNF736, KDM5A, CCDC83, LCLAT1, FBXO33, PPEF2, VCPIP1, ZNF559-ZNF177, AC079807.3, MFN1, ZNF431, CPSF2, RPL7L1P10, TAS2R18P, HTR3B, ZNF699, RGS17P1, ZNF790, ICA1L, MKLN1, USP49, PKN2
